microRNA set: Aipl1
Species: Mus musculus
Database: miEAA, miRTarBase mature

microRNAs (2):
mmu-miR-3473d, mmu-miR-674-5p
